cytokinetic process
Xenopus tropicalis, Gene Ontology annotations

A cellular process that is involved in cytokinesis (the division of the cytoplasm of a cell and its separation into two daughter cells).

Identifier: GO:0032506
Parent terms: is a cell cycle process; part of cytokinesis
Child terms with annotated genes: assembly of actomyosin apparatus involved in cytokinesis (5); cleavage furrow formation (9); mitotic cytokinetic process (9)
Aspect: biological process
Evidence codes: IBA biological aspect of ancestor; IEA electronic annotation

Genes annotated directly (2):
- anxa11 (annexin A11): involved in, IBA
- spast (spastin): acts upstream of or within, IEA

Further genes annotated to more specific terms (18):
anln, aurkb, cntrob, iqgap1, iqgap2, iqgap3, LOC100485551, mitd1, mtmr3, mtmr4, mtrr, plk1, rtkn, snx18, snx33, snx9, spire1, spire2
